# Myocardial ischemia

Organism: Rattus norvegicus
Source: miEAA, MNDR mature

microRNAs (3):
rno-miR-1-3p, rno-miR-133a-3p, rno-miR-223-3p
